Set: periventricular stratum of r9Tr
Species: Mus musculus
Database: Enrichr library Allen Brain Atlas
Set type: genes expressed above or below the brain average in a brain structure
Resource: http://www.brain-map.org/

Up-regulated or higher (301):
A2m, A4galt, Abcc8, Abcc9, Acly, Adamts2, Adgrf1, Adgrv1, Agpat2, Ahctf1, Aif1, Akna, Akr1b1, Aldh1a2, Alx1, Ankrd55, Ankrd6, Ankrd60, Antkmt, Anxa2, Ap3s2, Apc2, Arhgef16, Armcx5, Asb2,
Atp1b4, Atp9b, Bbx, Bcam, Bean1, Bet1, Bhmt2, Bivm, Bmpr1b, Bmx, Bpifb2, C16ORF58, C16ORF92, C19ORF44, C1galt1c1, C1ORF53, C1ORF86, C20ORF96, C2cd2, C5ar1, Cacna2d4, Catsper3, Cbfb, Ccdc15, Ccdc82,
Ccl17, Ccr6, Cd46, Cd80, Cda, Cdc14b, Cdh15, Celsr1, Cenpp, Cep120, Chchd4, Chrnb1, Cib4, Clcn5, Clec1a, Cngb3, Cnmd, Cntfr, Col4a2, Col8a1, Commd8, Cop1, Coro2a, Cpt1a, Cradd,
Creb3l2, Crispld2, Cst11, Cst5, Cul4b, CXORF21, Dbh, Ddc, Degs1, Dmac2l, Dnajb7, Drc10, Dsc2, Ebf1, Ebf2, Ehd4, Eif5, Elf4, Elp3, Emd, Enkur, Etv3, Exoc5, Exog, Fads3,
Farsb, Fgfr3, Fn1, Fzd10, Fzd4, Gab2, Gabrr2, Gal, Gemin5, Gfra3, Gpr101, Gpr139, Gpr176, Grem2, Gsto1, Gyg1, H1f8, Haus1, Helt, Hoxa2, Hoxa3, Hoxa4, Hoxb2, Hoxb5, Hoxc4,
Hoxc6, Id1, Idh1, Ido1, Ift46, Ift74, Igfbp3, Il12rb1, Il15ra, Ing1, Insrr, Ints11, Iqcf5, Itga11, Itgb1, Izumo1r, Kbtbd2, Kcna5, Kcnj14, Mpp1, Kl, Klf1, Klhl14, Klhl34, Klkb1,
Lcmt2, Lcn6, Leprot, Lfng, Lgals1, Lhfpl2, Lhx1, Lig1, Lims1, Lmo2, Lmx1a, Loxl2, Lrp1b, Lrrc34, Lrriq4, Lrsam1, Mab21l2, Mad1l1, Map4k5, Marchf8, Mavs, Mdc1, Mettl27, Mgam, Mgat4a,
Micos10, Mier3, Mmaa, Mmp27, Mmut, Mov10l1, Mpz, Mrpl19, Mtor, Mvd, Mvk, Myot, Nfatc2ip, Nmu, Npff, Npffr2, Nsdhl, Ntrk1, Ntrk3, Nus1, Nynrin, Oat, Olig3, Ostc, Pacrg,
Panx1, Parn, Pcsk4, Pde3b, Pgd, Phox2b, Pikfyve, Pirt, Pkd1l2, Plin2, Pnck, Prdm14, Prdx6, Prpf3, Psen1, Psmf1, Pgf, Ptov1, Ptpn7, Pus7, Tns1, Rasgrp3, Rbms3, Rcl1, Rem1,
Rgn, Rgs5, Rhcg, S100a10, Sack1e, Samhd1, Scgn, Scml4, Scrib, Sema3d, SERPINA3, Sh2d4a, Siglece, Skp2, Slc13a4, Slc18a3, Slc25a18, Slc35e3, Slc35h1, Sat2, Slc39a6, Slc6a16, Slc7a11, Slco1c1, Slit2,
Snx22, Snx32, Spint4, St8sia4, Stk17b, Stx2, Sync, Synrg, Taar9, Tacr3, Taf5, Tagln2, TAZ, Tbx6, Tex11, Timd4, Tlr7, Tm2d1, Tmem43, Tmprss11a, Tnfsf8, Trpv1, Tshb, Txn1, Txnrd3,
Ube2g2, Ubfd1, Ubxn10, Ubxn7, Unc93a, Uxt, Vat1, Vit, Vrtn, Vsx2, Wfdc8, Wfikkn1, Wif1, Wnt16, Wt1, Xpnpep2, Ywhaz, Zbbx, Zc3h6, Zfhx4, Zfp516, Zfp786, Zfx, Zmym4, ZNF251,
ZNF773

Down-regulated or lower (300):
Bank1, Ndufb11, Kras, Acp2, Zfand6, C10ORF32, Aldh3a2, Hdac7, Rab17, Myl6b, Med6, Tdrd3, Stim1, Rgmb, Pla2g1b, Fcna, Ect2, Sfxn2, Araf, Vti1b, Anxa13, Mical2, C19ORF70, Kbtbd4, Nxt1,
Apoc4, Apip, Ptges2, Ell, Sds, Ptprn2, Nox4, Tex13a, Aplf, Litaf, Gypc, Man1a2, Gramd1a, Abra, Tmem129, Mpg, Zbtb8a, Mlycd, Coro1a, Calhm2, Bmp15, C2ORF72, Kdm3a, F3, Sys1,
Sirt6, Lyrm2, Trim40, Fancd2, C11ORF96, Sh3yl1, Stk16, Eng, Med13l, Gnl3, Enox1, Zcchc9, Nipal2, Nck2, Cgrrf1, Ltv1, Mmadhc, Tlcd4, Zdhhc4, Fbxo30, Flcn, Mmp8, Aebp2, Trit1, Gal3st1,
Slc15a2, Hgfac, Pdc, Polr1g, Mdfi, C11ORF24, CYP3A5, Shmt1, Med27, Nle1, Mrpl36, Dnajb11, Slc4a1ap, Fanci, Tagap, Tpsg1, Cog2, Isca1, Cdc42ep1, Stambp, Cenpm, Fam167b, Deaf1, Tssk2, Gga1,
Pank3, Plcl2, Rfesd, Sack1g, Acoxl, Brox, Edn2, Ltb4r1, Npepps, Or4b1, Irak1bp1, Bnip2, Rnase12, Sdhaf4, Trp53rkb, Mrps16, Zcwpw1, Pank1, Vmo1, Fgb, Mettl25b, Bloc1s3, Cort, Cdc42ep2, Pou1f1,
Smpd2, Rmi1, Mad2l2, C16ORF70, Nudt1, Eif3m, Bcl2l14, Bspry, Lmbr1, Nup50, FAHD2B, Appbp2, Ern1, Anxa10, A3galt2, Ccnl2, Xpo1, Rexo2, Tubg2, Megf6, Kcnk10, Ahsa1, Sdhc, Zfp473, Or1b1,
Ube2i, Dpagt1, Rnf180, ZNF644, Kmt5b, Olah, Atp6v0d1, Lrrc3b, Nkd1, Ambn, Rnf2, Dennd1c, Il18, Prr12, Sar1a, Fabp3, Mrpl30, Arhgap45, Tmem116, Mgst1, Gast, Gtf2a1, Yipf5, Nrap, Upp2,
Fbxo32, Comt, Nop16, Dars2, Csta1, C14ORF105, Dolk, Luc7l, Zscan20, Zfp90, Fblim1, C1ORF177, Esco1, Nup42, C17ORF58, Nck1, Snrnp70, Yipf4, Pex3, Mtif2, ZNF169, C1qtnf2, Prom2, Nono, Cd86,
Alg3, Senp1, Bpifb4, Dek, Alkbh7, Plekhf1, Agxt, Acss1, Zfp46, Tab2, Tmem71, Or2t1, Slc37a3, Rnft1, Lrguk, Lman1, Tcea1, Mccc2, Plscr1, Sult1c2, St6gal1, Padi6, Tecpr1, Rpa3, Poglut2,
Cwf19l1, Lox, Lyl1, Galt, C1ORF54, Agpat1, Dhx8, Zfyve28, Copb1, Tert, Meltf, Zswim1, Klhdc4, Washc3, ZNF14, Nudc, Ccdc7a, Cbx2, Dnaaf4, Mprip, Dcakd, Sh3bp2, Fam110a, C9ORF135, Fcamr,
Farp2, Pafah1b2, Cd7, Cpt1b, FUT10, Azgp1, Ccnb1, Mcoln2, Med22, Lyg2, Mmp12, Epx, Tmem168, Neil3, Upb1, Epha5, Gin1, Armc5, Arg1, Pirb, Inca1, Ctsf, B3gnt3, Mettl22, Uhrf1,
Commd3, Fmo2, Emcn, SERPINA1, Reep3, Chac2, Gbp7, Amacr, Fam20b, Psmb8, Mtmr10, Rhou, Serpinc1, Ube2h, Tmem17, Scly, Cwc15, Airim, ZNF275, Cd40, St18, Acsm5, Bhlha15, Pdzd4, Trappc9
